Transcription factor: ZNF675 (zinc finger protein 675)
Species: Homo sapiens
Database: ChEA3 tissue library, breast
Content: genes co-expressed with the factor in samples of this tissue

Co-expressed genes (300):
ZBTB25 EFCAB11 SEC14L6 TNNT2 CFAP221 PKD1L2 OR7D2 RP11-455G16.1 ZNF793 RP11-169L17.3 BCLAF3 AC063976.7 RILPL2 ZNF283 ZNF765 RP11-111M22.2 OLA1P3 PKHD1 PPP5D1P BNIP3P28 ZNF554 SPIRE2 GJC1 PCDH11Y GALR1
ZNF850 HYAL4 RP11-2I17.1 ATP6V0A2 ZNF8 GRM1 AC005176.2 ZNF225 CHST6 CHRNA7 ARL5C PSG6 TYW5 RASEF IDO2 DPY19L2P2 CYB5R5 THAP6 SCAI KRT18P59 RP11-307A17.2 ZNF383 CA5A RP11-308D16.2 ASPA
SLC4A5 RSPH10B2 SSBP2 ZNF726 ZNF674 C2orf81 MCF2L2 HYKK AC105342.1 ZFP14 RP11-10O17.1 TMEM236 ZNF345 TSPAN10 DNAL1 FGF13 CH17-78J1.1 CCDC125 ZNF665 ZNF556 AC110926.4 MTO1 SPACA3 PLCXD1 ACBD7
FAM153B FECHP1 LRRC57 ALG11 SAG DNAH9 CIMIP5 ZNF430 AC111200.2 ABRAXAS1 DMBT1L1 NMNAT1 ZNF483 RP11-266I3.1 TCEANC2 ZNF583 NBPF21P CREG2 KSR2 DCC GPR101 ZNF506 OR1D5 RPS6KA5 SMG1P7
MANSC1 GOLGA6A AP4S1 LCTL ACOT11 RP11-74M13.4 IZUMO1 EXD1 MEIOC ZNF347 ZNF519 PARGP1 LRRC74B MED28 HTR3B ZNF670-ZNF695 ZNF620 ZNF766 TM2D3 ZKSCAN7P1 CCDC30 UQCRHL MORN3 CTD-2521M24.4 KLRD1
SPATA31D1 SCRT2 CACNG8 RP11-444E17.6 CYB5R4 GEMIN6 AC008072.1 ASB18 AL356289.1 RP11-583F24.5 DHODH ZNF568 MED9 PRR20C MS4A2 METTL2B ZNF891 ZNF321P PSG7 LRRTM4 CATSPERG PAPOLG RP11-231P20.2 TMEM116 NUTM2HP
WHAMM DAPK2 C5AR2 CENPL ZNF440 HELB RP11-738O11.9 GADL1 SNX29P2 CT476828.21 CT476828.5 DRAXIN CROCC2 OR2Q1P RP11-570L14.1 ZKSCAN3 ZNF738 ROCK1P1 RP11-640M9.4 RNF125 FAAP24 RP11-58E21.1 CACNB4 HINFP AC092159.1
AKAP5 SLC27A5 PSPN PNLIPRP1 ACTRT1 SHC4 RP11-75A9.3 ATCAY FRMPD1 SIGLEC8 CICP3 EYS PTCHD1 FBXO48 PRAMEF10 EFL1P2 DNAI4 CCNB3P1 ZNF605 ANKLE1 TPTE2P2 MUC12 ZNF713 RP11-820K3.3 CRIPTO3
SLC26A8 GOLGA6L22 PNPLA5 PES1P1 AC103564.6 OR5L1 RP11-284H12.1 GTF2IP7 DDX25 MAPKAPK5 AICDA CCR4 GSG1 DDX39AP1 RSPH10B FAM47E WBP1LP6 KPRP FTLP15 GPR82 INPP5B CSPG4P12 FAM9B CDH8 WDR17
IGHV3OR16-6 CCDC33 OR2T2 OAZ3 SLC30A4 ZNF431 AP006285.1 AP006285.2 AC010240.2 LRTOMT ZNF611 KIR3DX1 ANXA13 CTB-134H23.3 DLEU1 PRR20A PRR20B PRR20D PRR20E RP1L1 FAM90A27P ATF4P3 UBFD1P1 C10orf53 ZNF445
ANKRD44 NALCN TRMT9B TCF23 RP11-332P22.2 AC026150.6 CTD-3088G3.8 LRRC2 IFNWP15 MTND2P12 CFAP92 TOGARAM2 CEACAM22P OR4N5 OR7E90P RP11-41L14.1 KCNV1 OR2AP1 NEU2 CHIA TGM7 ZNF329 SLC36A2 CTD-2535L24.2 ZNF429
SLC16A10 ZSWIM2 MTCO1P25 RP3-388N15.2 ELAVL4 AC116050.1 AFG2A PHB1P1 CCR3 GS1-590J6.2 SPATS2 ZNF716 HMGB1P8 ZNF829 UNC13C PGGT1BP2 RP3-508D13.1 ZNF774 TRIM64DP NOS1 DNMT3L CYP3A5 RP1-101G11.2 SLC25A16 AC025335.1
